Gene list: MAPK1 (ERK2) Activation R-HSA-112411
Species: Homo sapiens
Database: Enrichr library Reactome 2022
Set type: genes taking part in a curated pathway
Resource: https://reactome.org/download-data

Genes (9):
MAPK1 IL6 JAK2 PTPN11 IL6R JAK1 MAP2K2 IL6ST TYK2
